Organism: Homo sapiens
Source: Enrichr library Rummagene transcription factors
Set type: gene sets mined from supplementary tables of open-access papers
Resource: https://rummagene.com/

Genes (12):
CNOT2, LRRC10, RAB3IP, KCNMB4, BEST3, YEATS4, CPM, CPSF6, CCT2, FRS2, LYZ, MDM2

Gene set: PMC8046804-41467 2021 22478 MOESM11 ESM.xlsx-Amp AA-TCGA-Unnamed 8 TEAD1
Study: PMC8046804
